Organism: Drosophila melanogaster
Source: FlyBase phenotype annotations (phenotypic class, or the anatomical structure affected)
Aspect: phenotypic class

Genes whose perturbation gives this phenotype (78):
- ACC (Acetyl-CoA carboxylase): Acc<1> (larval stage, somatic clone - Minute background) PMID:24244188
- amanda (amanda): amanda<19> (recessive) PMID:9283598
- AP-2alpha (Adaptor Protein complex 2, alpha subunit): AP-2α<06694> (recessive) PMID:22474327; AP-2α<SH0460> (recessive) PMID:22474327
- bam (bag of marbles): bam<Δ86> PMID:14660550
- beta-Spec (beta Spectrin): β-Spec<FY18> (cell autonomous, somatic clone) PMID:25589787
- bgcn (benign gonial cell neoplasm): bgcn<QS2> PMID:14660550
- bnl (branchless): bnl<hs.PS> (third instar larval stage, heat sensitive) PMID:19751719
- boi (brother of ihog): boi<d04197> PMID:21098113; boi<e01708> PMID:21098113
- Chsy (Chondroitin sulfate synthase): Chsy<2> (adult stage) PMID:40343906
- cos (costa): cos<k16128> PMID:8224829
- crb (crumbs): crb<11A22> (somatic clone, third instar larval stage) PMID:20110329; crb<11A22> (somatic clone) PMID:20110329
- dco (discs overgrown): dco<2> (recessive) PMID:2373260; dco<3> (cell autonomous, somatic clone) PMID:10556065; dco<3> (recessive) PMID:2373260; 4 more
- Debcl (Death executioner Bcl-2): Debcl<27> (adult stage) PMID:28945745
- Dis3l2 (Dis3 like 3'-5' exoribonuclease 2): Dis3l2<12> (adult stage) PMID:33370287
- dlg1 (discs large 1): dlg1<14> PMID:9144922; dlg1<6> (recessive) PMID:8830775; dlg1<7> (recessive) PMID:8830775; 1 more
- dra: dra<47> (recessive) PMID:9283598
- drpr (draper): drpr<Δ5> (spermatogenesis) PMID:35714186
- ds (dachsous): ds<D36> PMID:20885789
- egh (egghead): egh<62d18> (recessive, third instar larval stage) PMID:22493273
- ex (expanded): ex<NY1> (somatic clone) PMID:17110495; ex<e1> (recessive) PMID:8269855; ex<AP49> (recessive); 2 more
- ft (fat): ft<k07918> (somatic clone) PMID:10842062; ft<G-rv> (somatic clone) PMID:10842062; ft<4> (somatic clone) PMID:10842062; 15 more
- fu (fused): fu<41> (adult stage) PMID:21145463
- gd (gastrulation-defective): gd<1> PMID:9144922
- H (Hairless): H<attP> (third instar larval stage) PMID:28475577
- hexe (hexe): hexe<77> (recessive) PMID:9283598
- hop (hopscotch): hop<Tum> PMID:17936744; hop<Tum> (third instar larval stage) PMID:19641625; hop<Tum> (third instar larval stage) PMID:11919715
- hpo (hippo): hpo<42-47> (adult stage, somatic clone) PMID:12941273; hpo<42-47> (somatic clone) PMID:12941273
- hyd (hyperplastic discs): hyd<hs1> (recessive, heat sensitive); hyd<37> (recessive) PMID:7958417; hyd<1> (recessive) PMID:6434357
- Iml1 (Increased minichromosome loss 1): Iml1<1> (adult stage, germline clone) PMID:27672113
- l(2)gd1 (lethal (2) giant discs 1): l(2)gd1<4> (recessive) PMID:7781886; l(2)gd1<d7> (recessive) PMID:7729581; l(2)gd1<d7> (recessive) PMID:9335602; 8 more
- l(2)gl (lethal (2) giant larvae): l(2)gl<275> PMID:9144922
- l(2)k04301a (lethal (2) k04301a): l(2)k04301a<k04301a> PMID:8224829
- l(2)k11512 (lethal (2) k11512): l(2)k11512<k11512> PMID:8224829
- l(2)talc (lethal (2) tumorous antennal, labial, clypeo-labral imaginal discs): l(2)talc<k10622> PMID:8224829
- l(3)mbt (lethal (3) malignant brain tumor): l(3)mbt<ts1> (heat sensitive) PMID:8507589
- lace (lace): lace<2> (larval stage, somatic clone - Minute background) PMID:24244188
- Lam (Lamin): Lam<14> (pupal stage) PMID:15996653
- Lkb1 (Lkb1 kinase): Lkb1<unspecified> PMID:17507418
- lsn (larsen): lsn<5F3-8> (cell non-autonomous, somatic clone) PMID:19132102
- Mad (Mothers against dpp): Mad<12> (somatic clone) PMID:23733344
- mali (mali): mali<MN> (recessive) PMID:9283598
- MENE-MM15: MENE-MM15<MM15> (somatic clone) PMID:17947427
- mud (mushroom body defect): mud<2> (third instar larval stage) PMID:20696378
- mxc (multi sex combs): mxc<1> (larval stage) PMID:36226812; mxc<1> (larval stage) PMID:37626857; mxc<1> (larval stage) PMID:37615261
- Nprl2 (Nitrogen permease regulator-like 2): Nprl2<1> (adult stage, germline clone) PMID:27672113
- Nprl3 (Nitrogen permease regulator-like 3): Nprl3<1> (adult stage, germline clone) PMID:27672113
- oho55DE (overgrown hematopoietic organs 55DE): oho55DE<k03007> PMID:8224829
- p53 (p53): p53<E8> (recessive, spermatogenesis) PMID:28945745; p53<5A-1-4> (spermatogenesis) PMID:28945745
- Pen (Pendulin): oho31<k14401b> PMID:8224829
- Pink1 (PTEN-induced putative kinase 1): Pink1<B9> (adult stage) PMID:28945745
- polo (polo): polo<S025604> (larval stage, somatic clone) PMID:17805297; polo<S025604> (larval stage) PMID:17805297; polo<S132408> PMID:17805297
- pon (partner of numb): pon<unspecified> (somatic clone) PMID:17805297
- prod (proliferation disrupter): prod<k08810> PMID:8224829
- Psn (Presenilin): Psn<S3> (germline clone) PMID:10206647; Psn<B3> (germline clone) PMID:10206647
- Pten (Phosphatase and tensin homolog): Pten<3> (somatic clone) PMID:17369395; Pten<3> (somatic clone) PMID:10617573; Pten<1> (somatic clone) PMID:10617573
- put (punt): put<135> (somatic clone) PMID:23733344
- Rab5 (Rab5): Rab5<2> (somatic clone) PMID:16258546
- Ras85D (Ras oncogene at 85D): Ras85D<V12.ey> (third instar larval stage, temperature conditional) PMID:9389658
- RpS21 (Ribosomal protein S21): RpS21<k16814> (recessive) PMID:10022917
- RpS6 (Ribosomal protein S6): RpS6<air8> (recessive) PMID:1454811
- scrib (scribble): scrib<1> (recessive) PMID:10884224; scrib<1> PMID:20072127
- Sox15 (Sox box protein 15): Sox15<KG09145> (third instar larval stage) PMID:19176582
- Stat92E (Signal-transducer and activator of transcription protein at 92E): Stat92E<397> (dominant, third instar larval stage) PMID:19737914
- stwl (stonewall): stwl<hs.PC> (heat sensitive) PMID:16456582
- su(comp)3R-1: su(comp)3R-1<3R-1> (recessive, somatic clone) PMID:17110495
- Su(H) (Suppressor of Hairless): Su(H)<attP> (embryonic stage) PMID:33937259; Su(H)<LLL-mCh> (third instar larval stage) PMID:28475577; Su(H)<LLF> (third instar larval stage) PMID:28475577; 4 more
- Syx7 (Syntaxin 7): Syx7<1> (somatic clone) PMID:16258546
- teu (teufel): teu<98> (recessive) PMID:9283598
- tkv (thickveins): tkv<S238A.ca.bam> (adult stage) PMID:21145463; tkv<8> (somatic clone) PMID:23733344; tkv<4> (somatic clone) PMID:23733344
- Tsc1 (Tsc1): Tsc1<R453X> (somatic clone) PMID:17369395
- TSG101 (Tumor susceptibility gene 101): TSG101<2> (cell non-autonomous, somatic clone, wandering third instar larval stage) PMID:16256744; TSG101<2> (adult stage, cell non-autonomous, somatic clone) PMID:16256744
- ush (u-shaped): ush<VX22> (dominant, third instar larval stage) PMID:19737914
- Vps2 (Vacuolar protein sorting 2): Vps2<2> (somatic clone - Minute background) PMID:23676709
- Vps25 (Vacuolar protein sorting 25): Vps25<A3> (adult stage, cell non-autonomous, somatic clone) PMID:16256743; Vps25<Pb2931> (somatic clone) PMID:16256745; Vps25<A3> (cell non-autonomous, somatic clone, wandering third instar larval stage) PMID:16256743; 1 more
- Vps36 (Vacuolar protein sorting 36): Vps36<L5212> (somatic clone) PMID:19132102
- wts (warts): wts<x1> (adult stage, somatic clone) PMID:12202036; wts<GG19> (somatic clone) PMID:17947427; wts<e26-1> (larval stage) PMID:29870719; 3 more
- yki (yorkie): yki<S168A.αTub84B> (somatic clone) PMID:17889654
- Zfrp8 (Zinc finger protein RP-8): Zfrp8<SM206> PMID:17522156; Zfrp8<M-1-1> PMID:17522156

Phenotype: hyperplasia
Phenotype that is an increase in the number of cells in a tissue or organ, usually associated with an increase in size, where the affected tissue or organ maintains its normal form.
Identifier: FBcv:0000444
Synonyms: hyperplastic
Parent terms: is a increased cell number
